Organism: Homo sapiens
Source: miEAA, NPInter precursor

microRNAs (1):
- hsa-mir-26a-1

microRNA set: CTR9
